Organism: Mus musculus
Source: miEAA, GO Annotations indirect mature

microRNAs (29):
- mmu-miR-5127
- mmu-miR-340-5p
- mmu-miR-466m-3p
- mmu-miR-3069-5p
- mmu-miR-511-3p
- mmu-miR-150-5p
- mmu-miR-1264-3p
- mmu-miR-292a-5p
- mmu-miR-3110-5p
- mmu-miR-1191a
- mmu-miR-5125
- mmu-miR-466n-3p
- mmu-miR-466f-3p
- mmu-miR-181a-5p
- mmu-miR-466i-3p
- mmu-miR-3087-3p
- mmu-miR-291b-5p
- mmu-miR-1958
- mmu-miR-466o-3p
- mmu-miR-3470b
- mmu-miR-290a-5p
- mmu-miR-291a-5p
- mmu-miR-329-3p
- mmu-miR-5134-5p
- mmu-miR-804
- mmu-miR-362-5p
- mmu-miR-362-3p
- mmu-miR-466q
- mmu-miR-125b-5p

microRNA set: multivesicular body sorting pathway (GO:0071985)
